# dendritic spine membrane

Organism: Xenopus tropicalis
Source: Gene Ontology annotations
Aspect: cellular component
Evidence codes: IBA biological aspect of ancestor; IEA electronic annotation; ISS sequence or structural similarity

The portion of the plasma membrane surrounding a dendritic spine.

Genes annotated directly (4):
- shisa6 (shisa family member 6): is active in, IBA
- shisa7 (shisa family member 7): is active in, IBA
- shisa8 (shisa family member 8): is active in, IBA
- shisa9 (shisa family member 9): located in, ISS; IEA | is active in, IBA

Genes annotated directly: located in, IEA (5):
clcn2, dagla, gper1, trpv1, atp6ap2

Identifier: GO:0032591
Parent terms: is a neuron projection membrane; is a synaptic membrane; part of dendrite membrane; part of dendritic spine
